# TOPORS (TOP1 binding arginine/serine rich protein, E3 ubiquitin ligase)

Organism: Homo sapiens
Source: ChEA3 tissue library, adipose
Content: genes co-expressed with the factor in samples of this tissue

Co-expressed genes (300):
ZNF644 SUV39H2 ZNF518B ZNF398 SLC2A13 YOD1 CLCN5 FRS2 USP32 KLHL9 ZNF121 INTS7 BTBD10 ABHD17B CEP57L1 RLIM POMK CENPI TTL PALS2 TAF2 DCAF10 MIB1 ANAPC1 ZCCHC4
OSBPL8 HEATR1 BRIX1 CCNT1 TMTC3 GNAI3 VTA1 RAB3GAP2 RBM15 SUCO USP38 ATP11B NOC3L G3BP1 CAND1 NLN TNKS2 SRFBP1 RNF8 ZNF85 CLTC LRPPRC EXOC8 CDK14 MOB1B
TGS1 IBTK ZNF829 DCTN5 AHR KIAA1586 PARD3 CLCN3 RALGAPA1 EIF2AK4 PHF20L1 SAMTOR MAPK6 HECTD1 TRPM7 KLHL27 RSPH3 CARNMT1 ZNF451 BMAL2 AP4E1 POC1B GTF2B LRRC58 ZZZ3
POFUT4 TRIM37 IPO7 SKIC3 SMARCAD1 TASOR2 SLC4A7 CEP295 ANKRD13C WASHC4 FBXO45 ERCC6L2 EDEM3 ZNF184 SPTY2D1 SLC33A1 MANEA ADAM17 ZNF286A ZNF614 LIN54 TNPO1 ASCC1 NAMPTP1 FKTN
ZNF484 RBM12 FNDC3A PPAT EPC2 SLC25A32 CDC40 USO1 UTP23 GALNT4 RANBP2 SELENOI ZNF280C ZDBF2 NUP50 RB1CC1 LNPK MPHOSPH9 TOGARAM1 MFAP3 ACAP2 KLHL11 PPP4R2 NAA15 RAB8B
ZBTB11 RBM12B ZKSCAN4 PIGN TRIM23 SPRTN REST UMPS UBE3A PTPN13 SLC30A9 ZNF81 CDC27 ABCE1 MED13 ZNF260 MRPL19 TMEM33 CHM HYCC1 PTAR1 DIS3 ZBTB24 USP46 MSH6
DCAF13 FBXO30 LEMD3 RIC1 KCNIP4 FEM1C BLTP3B USP6NL NSUN3 ZFR DHX29 AP5M1 TRUB1 MTMR2 TRIP12 SSR1 LARP1B UTP20 LTN1 ZBTB38 EXOC6 OTULIN XPR1 HBS1L YME1L1
PIK3C2A ZBTB41 SOCS4 APC MED21 ARHGAP5 TMEM41B ZNF800 ALDH8A1 TXNDC9 DNAJC3 SPP2 ZKSCAN5 MTAP LMBRD2 XPO4 ANKAR DNTTIP2 GPATCH2L RIMOC1 FBXO34 AASDH PSME4 TMEM167A NUP98
USP45 KIAA0586 N4BP2 ZNF148 CAPRIN1 FAM86EP PAFAH1B2 NRAS CLPX SOCS6 ZNF17 ARFGEF2 NAA25 CAMSAP2 CEBPZ UBE4A RAPGEF6 CEP350 APPBP2 ZBTB21 CDK6 TRIM13 MED1 SBNO1 LINC02693
INTS2 MAPK1IP1L PRKD3 STYX FKBP14 DCTN4 DMXL1 ITCH MRPS30 ZNF616 ASCC3 UBA6 CCSER2 SPAST MTREX G3BP2 NSUN6 PRPF40A FBXO22 PHF6 DDX20 KBTBD6 ARL5B EIF2S1 TRMT5
POLR2B FERRY3 TNKS DNAJC13 ADAT1 GMPS PSMD12 DIP2B ATP13A3 GSK3B PRR14L ZYG11B CC2D2A ZNG1B TP53BP1 ACSL4 PIBF1 SLC30A6 PPM1D PALB2 COPB1 SESN1 SLC39A10 ANKIB1 RANBP6
OTUD3 ZNF654 SRPK2 TBK1 ARFGEF1 HOXA1 FNIP1 IL1RAP DSEL INTS13 PHTF1 POLR3B MCUB PLEKHA8 ATP11C ZNF548 VPS50 UBE2W DPY19L1 TEX10 CLOCK COMMD3-BMI1 TOR1AIP2 TUT7 NUP58
